# hepatic encephalopathy

Organism: Rattus norvegicus
Source: Rat Genome Database disease ontology annotations
Evidence codes: IEP expression pattern; IMP mutant phenotype; ISO sequence orthology

A brain disease that is characterized by loss of brain function, the occurrence of confusion, altered level of consciousness, and coma that results when the liver is unable to remove toxins from the blood.

Genes annotated directly (26):
- Tspo (translocator protein): ISO from CTD PMID:10206825
- Gabra1 (gamma-aminobutyric acid type A receptor subunit alpha 1): IEP PMID:15929193; ISO from CTD PMID:15929193
- Ccl2 (C-C motif chemokine ligand 2): IEP PMID:29518527
- Ptgs1 (prostaglandin-endoperoxide synthase 1): IMP PMID:21575628
- Glud1 (glutamate dehydrogenase 1): IEP PMID:2903433
- Hif1a (hypoxia inducible factor 1 subunit alpha): IEP PMID:24382264
- Tnf (tumor necrosis factor): ISO from CTD PMID:16338762
- Maob (monoamine oxidase B): ISO from CTD PMID:10564534
- Gc (vitamin D binding protein): ISO from CTD PMID:11510020; ISO PMID:11521994
- Abcb1b (ATP-binding cassette, sub-family B member 1B): IEP PMID:24382264
- S100b (S100 calcium binding protein B): ISO from CTD PMID:34792689
- Gabrg2 (gamma-aminobutyric acid type A receptor subunit gamma 2): IEP PMID:15929193; ISO from CTD PMID:15929193
- Lta (lymphotoxin alpha): ISO from CTD PMID:9696492
- Nos2 (nitric oxide synthase 2): IEP PMID:19763802
- Prkdc (protein kinase, DNA-activated, catalytic subunit): ISO from CTD PMID:21224054
- G6pd (glucose-6-phosphate dehydrogenase): IEP PMID:20405262
- Epor (erythropoietin receptor): IEP PMID:24382264
- Nos1 (nitric oxide synthase 1): IEP PMID:17083474; IEP PMID:19763802; ISO from CTD PMID:10206825
- Tgfb1 (transforming growth factor, beta 1): treatment, ISO PMID:30940161
- Maoa (monoamine oxidase A): ISO from CTD PMID:10206825
- Insr (insulin receptor): IEP PMID:28505381
- Gria1 (glutamate ionotropic receptor AMPA type subunit 1): IEP PMID:19450629
- Hmox1 (heme oxygenase 1): treatment, IEP PMID:23670786
- Glul (glutamate-ammonia ligase): ISO from CTD PMID:10564534
- Gabrb1 (gamma-aminobutyric acid type A receptor subunit beta1): IEP PMID:15929193; ISO from CTD PMID:15929193
- Oprm1 (opioid receptor, mu 1): ISO from CTD PMID:11991257

Further genes annotated to more specific terms (9):
Dguok Gfm1 Gfm2 Mpv17 Mrpl44 Mrps22 Nars2 Tfam Vars2

Identifier: DOID:13413
Synonyms: Fulminant Hepatic Failure with Cerebral Edema; Hepatic Stupor; Hepatocerebral Encephalopathy; Portal Systemic Encephalopathy; portosystemic encephalopathy
Parent terms: is a syndrome; is a Metabolic Brain Diseases; is a Liver Failure; is a brain disease
Child terms with annotated genes: mitochondrial DNA depletion syndrome 3 (2); mitochondrial DNA depletion syndrome 15 (1); combined oxidative phosphorylation deficiency 1 (6)
